GO term: positive regulation of NK T cell activation
Species: Rattus norvegicus
Database: Gene Ontology annotations
Description: Any process that activates or increases the frequency, rate or extent of natural killer T cell activation.
Identifier: GO:0051135
Synonyms: positive regulation of natural killer T cell activation; positive regulation of natural T cell activation; positive regulation of NK T lymphocyte activation; positive regulation of NK T-cell activation; positive regulation of NK T-lymphocyte activation; positive regulation of NKT cell activation
Parent terms: is a positive regulation of alpha-beta T cell activation; is a regulation of NK T cell activation
Regulates: positively regulates NK T cell activation
Child terms with annotated genes: positive regulation of NK T cell proliferation (7)
Aspect: biological process
Evidence codes: IEA electronic annotation; ISO sequence orthology

Genes annotated directly (4):
- Il12a (interleukin 12A): involved in, ISO
- Il12b (interleukin 12B): involved in, IEA; ISO
- Il23a (interleukin 23 subunit alpha): involved in, IEA; ISO
- Cd1d1 (CD1d1 molecule): acts upstream of or within, ISO | involved in, IEA

Further genes annotated to more specific terms (4):
Il12rb1, Il12rb2, Il18, Rasal3
